Organism: Homo sapiens
Source: Enrichr library lncHUB lncRNA Co-Expression
Set type: genes whose expression correlates most with the named gene across public RNA-seq samples
Resource: https://amp.pharm.mssm.edu/lnchub/

Genes (100):
- ADAM22 (ADAM metallopeptidase domain 22)
- ADCYAP1R1 (ADCYAP receptor type I)
- ADD2 (adducin 2)
- ADGRB3 (adhesion G protein-coupled receptor B3)
- ADGRL3 (adhesion G protein-coupled receptor L3)
- AMER2 (APC membrane recruitment protein 2)
- APC2 (APC regulator of Wnt signaling pathway 2)
- ASIC1 (acid sensing ion channel subunit 1)
- ASIC4 (acid sensing ion channel subunit family member 4)
- ASTN1 (astrotactin 1)
- BAALC (BAALC binder of MAP3K1 and KLF4)
- BCAN (brevican)
- BEST3 (bestrophin 3)
- CACNG2 (calcium voltage-gated channel auxiliary subunit gamma 2)
- CADM2 (cell adhesion molecule 2)
- CDH10 (cadherin 10)
- CDH20 (cadherin 20)
- CECR2 (CECR2 histone acetyl-lysine reader)
- CLASP2 (cytoplasmic linker associated protein 2)
- CRMP1 (collapsin response mediator protein 1)
- CSMD3 (CUB and Sushi multiple domains 3)
- CSPG5 (chondroitin sulfate proteoglycan 5)
- DCLK2 (doublecortin like kinase 2)
- DENND5A (DENN domain containing 5A)
- DISP3 (dispatched RND transporter family member 3)
- DNER (delta/notch like EGF repeat containing)
- DRP2 (dystrophin related protein 2)
- DSCAM (DS cell adhesion molecule)
- DSCAML1 (DS cell adhesion molecule like 1)
- FAM168A (family with sequence similarity 168 member A)
- FMN2 (formin 2)
- FRMPD3 (FERM and PDZ domain containing 3)
- FSD1 (fibronectin type III and SPRY domain containing 1)
- FXYD6 (FXYD domain containing ion transport regulator 6)
- GABRA3 (gamma-aminobutyric acid type A receptor subunit alpha3)
- GALNT13 (polypeptide N-acetylgalactosaminyltransferase 13)
- GAREM2 (GRB2 associated regulator of MAPK1 subtype 2)
- GPM6A (glycoprotein M6A)
- GPR158 (G protein-coupled receptor 158)
- GPR173 (G protein-coupled receptor 173)
- GPR45 (G protein-coupled receptor 45)
- GRIA3 (glutamate ionotropic receptor AMPA type subunit 3)
- GRIA4 (glutamate ionotropic receptor AMPA type subunit 4)
- GRID2 (glutamate ionotropic receptor delta type subunit 2)
- GRIK2 (glutamate ionotropic receptor kainate type subunit 2)
- GRIK4 (glutamate ionotropic receptor kainate type subunit 4)
- KCNA6 (potassium voltage-gated channel subfamily A member 6)
- KCNJ10 (potassium inwardly rectifying channel subfamily J member 10)
- KIF3C (kinesin family member 3C)
- KLRC3 (killer cell lectin like receptor C3)
- LHFPL3 (LHFPL tetraspan subfamily member 3)
- LHFPL4 (LHFPL tetraspan subfamily member 4)
- LRRTM2 (leucine rich repeat transmembrane neuronal 2)
- LRRTM3 (leucine rich repeat transmembrane neuronal 3)
- MAGED4 (MAGE family member D4)
- MAGED4B (MAGE family member D4B)
- MAP2 (microtubule associated protein 2)
- MMD2 (monocyte to macrophage differentiation associated 2)
- MTCL3 (MTCL family member 3)
- MTSS2 (MTSS I-BAR domain containing 2)
- MYO16 (myosin XVI)
- NCAM1 (neural cell adhesion molecule 1)
- NLGN2 (neuroligin 2)
- NLGN3 (neuroligin 3)
- NPAS3 (neuronal PAS domain protein 3)
- NRXN1 (neurexin 1)
- NRXN2 (neurexin 2)
- OPHN1 (oligophrenin 1)
- PCDHGA1 (protocadherin gamma subfamily A, 1)
- PCDHGA10 (protocadherin gamma subfamily A, 10)
- PCYT1B (phosphate cytidylyltransferase 1B, choline)
- PEA15 (proliferation and apoptosis adaptor protein 15)
- PHYHIPL (phytanoyl-CoA 2-hydroxylase interacting protein like)
- PNMA1 (PNMA family member 1)
- PSD2 (pleckstrin and Sec7 domain containing 2)
- PTPRZ1 (protein tyrosine phosphatase receptor type Z1)
- PURG (purine rich element binding protein G)
- QKI (QKI, KH domain containing RNA binding)
- RASSF2 (Ras association domain family member 2)
- RFTN2 (raftlin family member 2)
- RND2 (Rho family GTPase 2)
- SCD5 (stearoyl-CoA desaturase 5)
- SEPTIN3 (septin 3)
- SHD (Src homology 2 domain containing transforming protein D)
- SHISA7 (shisa family member 7)
- SLAIN1 (SLAIN family member 1)
- SLIT1 (slit guidance ligand 1)
- SLITRK1 (SLIT and NTRK like family member 1)
- SMOC1 (SPARC related modular calcium binding 1)
- SNTG1 (syntrophin gamma 1)
- SOX8 (SRY-box transcription factor 8)
- TCF12 (transcription factor 12)
- TNR (tenascin R)
- TRIM67 (tripartite motif containing 67)
- TRIM9 (tripartite motif containing 9)
- VWC2L (von Willebrand factor C domain containing 2 like)
- VXN (vexin)
- ZDHHC22 (zDHHC palmitoyltransferase 22)
- ZNF711 (ZFX family zinc finger ZNF711)
- ZPLD1 (zona pellucida like domain containing 1)

Set: LINC02008
